Organism: Mus musculus
Source: Enrichr library MGI Mammalian Phenotype Level 4 2024
Set type: genes associated with a phenotype
Resource: http://www.informatics.jax.org/

Genes (11):
- Zmpste24 (zinc metallopeptidase, STE24)
- Casr (calcium-sensing receptor)
- Tbx10 (T-box 10)
- Zeb1 (zinc finger E-box binding homeobox 1)
- Lamb1 (laminin B1)
- Scn1a (sodium channel, voltage-gated, type I, alpha)
- Wfs1 (wolframin ER transmembrane glycoprotein)
- Atp2b2 (ATPase, Ca++ transporting, plasma membrane 2)
- Nox3 (NADPH oxidase 3)
- Hfe (homeostatic iron regulator)
- Dst (dystonin)

Gene list: Abnormal Postural Reflex MP:0002980
